response to UV-C
Rattus norvegicus, Gene Ontology annotations

Any process that results in a change in state or activity of a cell or an organism (in terms of movement, secretion, enzyme production, gene expression, etc.) as a result of a UV-C radiation stimulus. UV-C radiation (UV-C light) spans the wavelengths 100 to 280 nm.

Identifier: GO:0010225
Synonyms: response to germicidal ultraviolet light stimulus; response to germicidal ultraviolet radiation stimulus; response to shortwave ultraviolet light stimulus; response to shortwave ultraviolet radiation stimulus; response to UV-C light stimulus; response to UV-C radiation stimulus
Parent terms: is a response to UV
Child terms with annotated genes: cellular response to UV-C (6)
Aspect: biological process
Evidence codes: IEA electronic annotation; IEP expression pattern; ISO sequence orthology; ISS sequence or structural similarity

Genes annotated directly (6):
- Map3k4 (mitogen activated protein kinase kinase kinase 4): involved in, IEA; ISO
- Dcun1d3 (defective in cullin neddylation 1 domain containing 3): involved in, ISS; ISO
- Bak1 (BCL2-antagonist/killer 1): involved in, IEP PMID:19520675
- Hmgn1 (high mobility group nucleosome binding domain 1): acts upstream of or within, ISO
- Polh (DNA polymerase eta): involved in, IEA; ISO
- Brca2 (BRCA2, DNA repair associated): acts upstream of or within, ISO

Genes annotated directly: involved in, ISO (4):
Bcl3 Ercc5 Wrn Yy1

Further genes annotated to more specific terms (5):
Ei24, Mdm2, Pierce1, Poli, Tp53
